Organism: Canis lupus familiaris
Source: Gene Ontology annotations
Aspect: molecular function
Evidence codes: IBA biological aspect of ancestor; IEA electronic annotation

Genes annotated directly (1):
- AGRN (agrin): enables, IBA

Genes annotated directly: enables, IEA (7):
- NGF (nerve growth factor)
- DGKQ (diacylglycerol kinase theta)
- EREG (epiregulin)
- EGF (epidermal growth factor)
- GREM1 (gremlin 1, DAN family BMP antagonist)
- ANGPT4 (angiopoietin 4)
- HBEGF (heparin binding EGF like growth factor)

GO term: transmembrane receptor protein tyrosine kinase activator activity
Binds to and increases the activity of a transmembrane receptor protein tyrosine kinase.
Identifier: GO:0030297
Parent terms: is a protein tyrosine kinase activator activity; is a signaling receptor activator activity
